regulation of amyloid-beta clearance
Homo sapiens, Gene Ontology annotations

Any process that modulates the frequency, rate or extent of amyloid-beta clearance.

Identifier: GO:1900221
Synonyms: regulation of beta-amyloid clearance
Parent terms: is a regulation of multicellular organismal process
Regulates: regulates amyloid-beta clearance
Child terms with annotated genes: negative regulation of amyloid-beta clearance (11); positive regulation of amyloid-beta clearance (7)
Aspect: biological process
Evidence codes: IDA direct assay; IMP mutant phenotype

Genes annotated directly (3):
- APOE (apolipoprotein E): involved in, IDA (occurs in astrocyte) PMID:24446231
- APP (amyloid beta precursor protein): acts upstream of, IMP PMID:19057576
- CLU (clusterin): involved in, IDA (occurs in microglial cell; occurs in astrocyte) PMID:24446231

Further genes annotated to more specific terms (16):
ABCA7, CYP51A1, HMGCR, IFNG, IFNGR1, IL4, LRP1, LRPAP1, MIR1908, MIR34A, MYOCD, ROCK1, SREBF2, SRF, TNF, TREM2
